ZIC1
Homo sapiens, Harmonizome dataset Pathway Commons Protein-Protein Interactions

Zic family member 1. This gene encodes a member of the ZIC family of C2H2-type zinc finger proteins. Members of this family are important during development. Aberrant expression of this gene is seen in medulloblastoma, a childhood brain tumor. This gene is closely linked to the gene encoding zinc finger protein of the cerebellum 4, a related family member on chromosome 3. This gene encodes a transcription factor that can bind and transactivate the apolipoprotein E gene. [provided by RefSeq, Jul 2008] (NCBI Entrez Gene Database, 7545)

Link: http://www.ncbi.nlm.nih.gov/gene/7545
Set type: interacting protein
Association: protein-protein associations from low-throughput or high-throughput protein-protein interaction data
Measurement: association by data aggregation

Genes (3):
GLI1, GLI3, GLI2
